# TMEM167A

Organism: Homo sapiens
Source: miEAA, miRTarBase mature

microRNAs (120):
hsa-let-7b-5p hsa-miR-106b-5p hsa-miR-1233-5p hsa-miR-1249-5p hsa-miR-1252-3p hsa-miR-1253 hsa-miR-1260b hsa-miR-1272 hsa-miR-1273h-5p hsa-miR-128-3p hsa-miR-1303 hsa-miR-1306-5p hsa-miR-130b-5p hsa-miR-146a-3p hsa-miR-146a-5p hsa-miR-146b-5p hsa-miR-149-3p hsa-miR-155-5p hsa-miR-17-5p hsa-miR-1827 hsa-miR-20a-5p hsa-miR-20b-5p hsa-miR-2117 hsa-miR-216a-3p hsa-miR-2278
hsa-miR-2682-5p hsa-miR-27a-3p hsa-miR-27b-3p hsa-miR-28-5p hsa-miR-30b-3p hsa-miR-3125 hsa-miR-3139 hsa-miR-3143 hsa-miR-3192-3p hsa-miR-3202 hsa-miR-34a-5p hsa-miR-34b-5p hsa-miR-34c-5p hsa-miR-3646 hsa-miR-3658 hsa-miR-3681-3p hsa-miR-3689a-3p hsa-miR-3689b-3p hsa-miR-3689c hsa-miR-3714 hsa-miR-3916 hsa-miR-4273 hsa-miR-4432 hsa-miR-4434 hsa-miR-449a
hsa-miR-449b-5p hsa-miR-449c-5p hsa-miR-4510 hsa-miR-4516 hsa-miR-4522 hsa-miR-4533 hsa-miR-4633-3p hsa-miR-4668-5p hsa-miR-4714-5p hsa-miR-4728-5p hsa-miR-4729 hsa-miR-4762-3p hsa-miR-4779 hsa-miR-4786-3p hsa-miR-488-3p hsa-miR-490-3p hsa-miR-490-5p hsa-miR-5197-3p hsa-miR-519d-3p hsa-miR-543 hsa-miR-548au-3p hsa-miR-548b-3p hsa-miR-548u hsa-miR-5584-5p hsa-miR-568
hsa-miR-5681a hsa-miR-5692a hsa-miR-5696 hsa-miR-5703 hsa-miR-580-5p hsa-miR-589-5p hsa-miR-605-3p hsa-miR-6127 hsa-miR-6129 hsa-miR-6130 hsa-miR-6133 hsa-miR-649 hsa-miR-6499-3p hsa-miR-6500-5p hsa-miR-6510-5p hsa-miR-6515-5p hsa-miR-6730-5p hsa-miR-6756-5p hsa-miR-6758-3p hsa-miR-6760-5p hsa-miR-6766-5p hsa-miR-6778-5p hsa-miR-6779-5p hsa-miR-6780a-5p hsa-miR-6785-5p
hsa-miR-6797-5p hsa-miR-6799-5p hsa-miR-6804-5p hsa-miR-6832-3p hsa-miR-6859-5p hsa-miR-6866-5p hsa-miR-6869-5p hsa-miR-6878-5p hsa-miR-6883-5p hsa-miR-7-1-3p hsa-miR-708-5p hsa-miR-7106-5p hsa-miR-7153-5p hsa-miR-7156-5p hsa-miR-7161-5p hsa-miR-765 hsa-miR-7843-3p hsa-miR-7856-5p hsa-miR-877-5p hsa-miR-93-5p
